Organism: Homo sapiens
Source: HGNC gene groups

Members (3):
- ATL1 (atlastin GTPase 1)
- ATL2 (atlastin GTPase 2)
- ATL3 (atlastin GTPase 3)

Gene group: Atlastins (ATL)
References: PMID:30143524.
Identifier: HGNC group 1887
Parent terms: subgroup of Dynamin superfamily
